Gene list: Abnormal Lipid Homeostasis MP:0002118
Species: Mus musculus
Database: Enrichr library MGI Mammalian Phenotype Level 4 2024
Set type: genes associated with a phenotype
Resource: http://www.informatics.jax.org/

Genes (140):
a, Abca1, Abca12, Abca3, Abcb4, Abcd1, Abcg5, Abhd4, Abhd5, Acacb, Acadl, Acadvl, Acbd5, Adipoq, Adipor1, Adipor2, Agpat2, Agtr2, Angptl4, Angptl6, Apoa4, Apobec1, Apod, Apoe, Arrdc3,
Arsa, Asah1, Atg101, Atg4b, Bcat2, Bmal1, Bscl2, C1qtnf1, C3, Cav1, Cbl, Ccr2, Cebpa, Cebpb, Cers1, Cers2, Cers6, Cert1, Ces1g, Cidea, Clock, Cp, Cyp19a1, CYP4A11, Cyp7a1,
Cyp8b1, Dnajc15, Ehhadh, Elovl6, Esrra, Fabp1, Fabp3, Fgf21, Foxa3, Foxo1, G6pc1, Gnpat, Gpam, Hadh, Hadhb, Hcar2, Hexb, Hnf4a, Hsd11b1, Hsd17b4, Hsd17b7, Inppl1, Irs2, Lcat, Lclat1,
Ldlr, Lipe, Lpin1, Lpl, Lrp6, Maf1, Mboat7, Mfsd2a, Mgll, Mlxipl, Psap, Mthfr, Mttp, Ncoa6, Nfe2l2, Nmu, Npc1, Npc2, Nr0b1, Nr0b2, Nr1h2, Nr1h3, Nr2c2, Nxnl1, Oca2,
Pctp, Pcyt2, Pik3r1, Pla2g2d, Plin3, Plscr3, Pnpla2, Pparg, Ppargc1a, Prkab2, Ptgs2, Rora, Cd36, Scarb1, Sertad2, Sftpb, Sftpd, Sgpl1, Sik3, Sirt3, Sirt7, Slc10a2, Slc27a5, Slc2a2, Slc37a4, Slc52a3,
Smpd1, Soat1, Sod2, Xdh, Sptssb, St3gal5, Stk11, Thrsp, Tnf, Tnfsf4, Ttpa, Txnip, Ucp1, Zdhhc4
